Gene list: increased mitochondria size
Species: Mus musculus (genes given as human orthologs)
Database: Harmonizome dataset MPO Gene-Phenotype Associations
Description: enlarged the cellular organelles responsible for energy production (Mammalian Phenotype Ontology, MP_0011630)
Link: http://www.informatics.jax.org/searches/Phat.cgi?id=MP:0011630
Set type: phenotype
Association: gene-phenotype associations from phenotyping studies of knockout mice
Measurement: association by various assays depending on phenotype

Genes (18):
BCS1L CBL CD44 CHDH CISD2 CLPP CTNS EPG5 MPV17 MTERF2 MUC2 NCOA3 OMA1 POLG RNASEH1 SLC8A1 TFAM THEM5
